# GOBP_NEGATIVE_REGULATION_OF_T_CELL_RECEPTOR_SIGNALING_PATHWAY

Organism: Mus musculus
Source: MSigDB 2026.2.Mm, GO biological process

negative regulation of T cell receptor signaling pathway

Members (39):
- Btn2a2 (butyrophilin, subfamily 2, member A2)
- Btnl2 (butyrophilin-like 2)
- Btrc (beta-transducin repeat containing protein)
- Cbl (Cbl proto-oncogene)
- Cblb (Cbl proto-oncogene b)
- Cd160 (CD160 antigen)
- Cd274 (CD274 antigen)
- Cd80 (CD80 antigen)
- Cd86 (CD86 antigen)
- Ceacam1 (CEA cell adhesion molecule 1)
- Csk (c-src tyrosine kinase)
- Ctla4 (cytotoxic T-lymphocyte-associated protein 4)
- Dgkz (diacylglycerol kinase zeta)
- Dusp22 (dual specificity phosphatase 22)
- Dusp3 (dual specificity phosphatase 3 (vaccinia virus phosphatase VH1-related))
- Elf1 (E74 like ETS transcription factor 1)
- Ezr (ezrin)
- Fgl1 (fibrinogen-like protein 1)
- Fyn (Fyn proto-oncogene, Src family tyrosine kinase)
- Itpripl1 (inositol 1,4,5-triphosphate receptor interacting protein-like 1)
- Lag3 (lymphocyte-activation gene 3)
- Laptm5 (lysosomal-associated protein transmembrane 5)
- Lgals3 (lectin, galactose binding, soluble 3)
- Nck1 (non-catalytic region of tyrosine kinase adaptor protein 1)
- Pawr (pro-apoptotic WT1 regulator)
- Pdcd1 (programmed cell death 1)
- Pdcd1lg2 (programmed cell death 1 ligand 2)
- Phpt1 (phosphohistidine phosphatase 1)
- Prnp (prion protein)
- Ptpn11 (protein tyrosine phosphatase, non-receptor type 11)
- Ptpn2 (protein tyrosine phosphatase, non-receptor type 2)
- Ptpn22 (protein tyrosine phosphatase, non-receptor type 22 (lymphoid))
- Ptpn6 (protein tyrosine phosphatase, non-receptor type 6)
- Ptprj (protein tyrosine phosphatase receptor type J)
- Pvrig (poliovirus receptor related immunoglobulin domain containing)
- Sh2d1a (SH2 domain containing 1A)
- Sla2 (Src-like-adaptor 2)
- Thy1 (thymus cell antigen 1, theta)
- Ubash3a (ubiquitin associated and SH3 domain containing, A)

Exact source: GO:0050860
